pyridoxine 4-dehydrogenase (NADP+) activity
Arabidopsis thaliana, Gene Ontology annotations

Catalysis of the reaction: NADP+ + pyridoxine = H+ + NADPH + pyridoxal.

Identifier: GO:0050236
Synonyms: pyridoxine:NADP 4-dehydrogenase activity
Parent terms: is a alcohol dehydrogenase (NADP+) activity
Aspect: molecular function
Evidence codes: IDA direct assay; IEA electronic annotation

Genes annotated directly (1):
- PLR1 (NAD(P)-linked oxidoreductase superfamily protein): enables, IDA PMID:21533842; IEA
